Organism: Danio rerio
Source: FishEnrichr library GO Biological Process GeneRIF Predicted zscore
Set type: genes predicted for the term from their co-expression with genes already linked to it

Genes (71):
utp4, arf1, akt2, myh9a, prim1, cdh1, cnp, plk1, nucleolin, ifi30a, panx1a, epcam, micall2a, ajuba, kif11, tars1, mid1ip1l, ctnna1, ippk, pard6gb, ybx1, mthfd1b, eif3ha, ak2, nme2b.1,
cad, bace2, tnpo2a, tpm3, anln, gna13b, iars1, llgl1, tp53bp2a, top2a, pik3c2b, prpf8, metap2b, esco2, fam53b, heatr1, rpl22l1, sass6, fgfr1a, pak4, lmo7b, bmb, hells, pes1, ahctf1,
hmmr, rarab, ptpn6, ctsba, flna, cers2b, rpl3, rad21a, dtl, fzd2, wls, rab11a, pitpnaa, prmt6, gspt1l, ncapd2, lnx2b, ctsk, naca, cdk2, ncaph

Set: pre-miRNA processing (GO:0031054)
